Organism: Homo sapiens
Source: Probes & Drugs

Targets (4):
- AMPC: biochemical pActivity 4.85
- FTL (ferritin light chain): biochemical pActivity 4.7
- KDM4E (lysine demethylase 4E): biochemical pActivity 4.55
- TGR: biochemical pActivity 4.65

Compound: WAY-631466
